Relations of Homo sapiens SKP2 in MSigDB transcription factor motif sets, through Pathway Commons

SKP2 has its expression controlled by AR; CEBPA; E2F1; ELK1; STAT1; TCF3.